Organism: Mus musculus
Source: MSigDB 2026.2.Mm, GO biological process

Members (19):
- Gkap1 (G kinase anchoring protein 1)
- Gm45837
- Gng7 (guanine nucleotide binding protein (G protein), gamma 7)
- Gucy2c (guanylate cyclase 2c)
- Gucy2d (guanylate cyclase 2d)
- Gucy2e (guanylate cyclase 2e)
- Gucy2f (guanylate cyclase 2f)
- Gucy2g (guanylate cyclase 2g)
- Mtnr1b (melatonin receptor 1B)
- Nherf4 (NHERF family PDZ scaffold protein 4)
- Nppa (natriuretic peptide type A)
- Nppb (natriuretic peptide type B)
- Nppc (natriuretic peptide type C)
- Npr1 (natriuretic peptide receptor 1)
- Npr2 (natriuretic peptide receptor 2)
- Pde10a (phosphodiesterase 10A)
- Pde11a (phosphodiesterase 11A)
- Prkg1 (protein kinase, cGMP-dependent, type I)
- Thbs1 (thrombospondin 1)

Gene set: GOBP_RECEPTOR_GUANYLYL_CYCLASE_SIGNALING_PATHWAY
receptor guanylyl cyclase signaling pathway
Exact source: GO:0007168
